Set: GATA3 26560356 Chip-Seq TH2 Human
Species: Homo sapiens
Database: Enrichr library ChEA 2022
Study: PMID:26560356
Set type: target genes near binding peaks of a transcription factor in ChIP experiments
Resource: https://maayanlab.cloud/chea3/

Genes (1583):
A1CF, A2M, A4GALT, AAGAB, AAK1, AATF, ABCA10, ABCA13, ABCD2, ABCF2, ABHD1, ABHD6, ABL2, ABLIM2, ACAA1, ACAD10, ACAP2, ACLY, ACOT6, ACOT7, ACOX1, ACOXL, ACRV1, ACSL3, ACSM1,
ACTA2, ACTG2, ACTL9, ACTR1B, ACTR3B, ACTR3C, ADAM8, ADARB1, ADH5, ADI1, ADORA3, AEBP1, AGAP1, AGBL5, AGPAT3, AGTR2, AGTRAP, AIFM2, AIM2, AIMP1, AIP, AIPL1, AKAP11, AKAP5, AKAP8L,
ALDH1L2, ALDH3A2, ALG12, ALOX5AP, ALPK1, AMFR, AMIGO2, AMPD2, AMPD3, ANAPC1, ANGPTL1, ANKRD29, ANKRD44, ANO10, ANO7, ANPEP, ANTXR1, ANXA6, ANXA8, AP3M2, APBA2, APBB1, APC, APH1B, APOC2,
APOC4, APPL2, ARCN1, ARF1, ARHGAP11A, ARHGAP11B, ARHGAP12, ARHGAP15, ARHGAP30, ARHGAP32, ARHGDIB, ARHGEF12, ARHGEF18, ARHGEF37, ARHGEF5, ARID1A, ARID1B, ARL1, ARL4C, ARL6IP1, ARL6IP5, ARMC1, ARMC9, ARNT, ARPC2,
ARPC4, ARPC5, ARV1, AS3MT, ASB13, ASB14, ASB2, ASB3, ASCC1, ASPM, ASXL1, ATAD1, ATAD3C, ATG16L1, ATG4C, ATL2, ATP13A3, ATP1A1, ATP2A1, ATP2A3, ATP2B1, ATP6V0A2, ATP6V0E1, ATP6V0E2, ATP6V1C1,
ATP6V1H, ATP8B4, ATRIP, ATXN1, ATXN10, ATXN3, ATXN7L1, AUP1, AURKAIP1, AZGP1, B2M, B3GALNT1, B3GNT2, B4GALNT3, B4GALT1, B4GALT2, BACE2, BAHCC1, BCL11B, BCL9, BDH1, BDP1, BECN1, BEX2, BGLAP,
BID, BIK, BLZF1, BMP2K, BNC2, BOLL, BPHL, BRD3, BRD4, BRIX1, BSG, BTBD10, BTBD3, BTG1, BTG2, BTN3A3, BTNL9, BTRC, BUB1, BZW2, C1QTNF6, C1QTNF8, C3, C4BPA, C4BPB,
C6, CA14, CABP4, CACNA1I, CACYBP, CALY, CAMK4, CAPN2, CARD18, CASP10, CASP5, CASP8, CASP9, CASS4, CATSPER3, CBLL1, CBR3, CBX6, CCDC13, CCDC15, CCDC39, CCDC7, CCDC86, CCDC88C, CCDC91,
CCDC97, CCK, CCKAR, CCNB1, CCND2, CCND3, CCNE2, CCR2, CCR3, CCT2, CCT6A, CD160, CD226, CD28, CD300A, CD300LD, CD4, CD44, CD48, CD52, CD53, CD69, CD99, CDC14C, CDC16,
CDC42BPA, CDC42EP1, CDC50B, CDCA4, CDCA7L, CDCP2, CDH15, CDK14, CDK6, CDK9, CDKL1, CDKL2, CDKN1C, CDKN2B, CDON, CDYL, CEACAM19, CEBPZ, CELF2, CEP350, CEP55, CEP76, CERCAM, CES2, CFLAR,
CH25H, CHAT, CHCHD5, CHD1L, CHD3, CHGB, CHIA, CHIC2, CHID1, CHMP5, CHMP6, CHRNA2, CHST2, CHST7, CIB4, CIMAP1A, CIMAP1B, CIMAP1D, CITED2, CKLF, CKM, CKS2, CLCC1, CLCN5, CLDN14,
CLDND1, CLK2, CLK3, CLPB, CLTC, CLU, CMA1, CMPK2, CMTM1, CNFN, CNKSR3, COG2, COG6, COL12A1, COL17A1, COL23A1, COL6A2, COMMD1, COPE, COPS5, COQ9, COTL1, COX6B2, COX7A2L, CPSF4L,
CPXM1, CREB1, CRELD2, CRHR1, CRIP1, CRKL, CRLF2, CRLF3, CRTAC1, CRTC3, CRYAA, CRYBG3, CRYZL1, CSF2RB, CSGALNACT2, CSK, CSN2, CSNK1G3, CSRNP2, CSTA, CTDP1, CTSS, CXCR1, CXCR5, CYFIP2,
CYLD, CYP11A1, CYP27B1, CYP4B1, CYP4F11, CYP4F2, CYP4F22, CYTIP, DAD1, DAPL1, DAZL, DCAF16, DCAF7, DCBLD2, DCDC1, DCLK2, DCTN6, DDOST, DDR2, DEFB103A, DEGS1, DENND2D, DENND5A, DERA, DFFB,
DGKE, DHCR24, DHRS1, DHRS3, DHRS7, DHX33, DHX8, DIRAS2, DIS3L, DLG4, DLGAP2, DLST, DNAH2, DNAH6, DNAJA4, DNAJC11, DNAJC13, DNAJC5, DNAJC6, DNM1L, DNMT3L, DOCK10, DOCK9, DOT1L, DPP3,
DPPA3, DPY19L2, DPY19L4, DR1, DRC2, DRD4, DTHD1, DUSP1, DUSP12, DUSP21, DUSP22, DUXA, DYNC2LI1, DYNLT1, DZIP1, E2F8, EAPP, EBP, ECH1, ECSCR, EDDM3B, EDEM1, EEF1E1, EEIG2, EFCAB3,
EFHB, EFHD2, EFNB3, EFTUD2, EGR2, EIF2AK3, EIF4A3, EIF4ENIF1, EIF4G1, EIF5AL1, ELF1, ELF2, ENAM, ENPP3, ENPP5, ENSA, ENTPD5, ENTPD7, EP400, EPGN, EPM2A, EPN1, EPO, EPYC, ERAL1,
ERAP2, ERRFI1, ESM1, ETFB, ETNK1, ETS1, ETV3, EVL, EXOSC7, EXOSC9, EXTL1, EZH1, F2RL1, FAABTP, FAAH, FAH, FAHD1, FAM117B, FAM13C, FAM193B, FAM20B, FAM25A, FAM25C, FAM43A, FAM81A,
FAM86B2, FAM90A10, FANK1, FAR2, FASN, FBXO11, FBXO38, FBXO40, FBXO43, FCGBP, FCGR1A, FCGR3B, FCRL5, FDFT1, FDPS, FFAR1, FFAR2, FGA, FGD1, FGF18, FGGY, FLOT1, FLT3LG, FLYWCH1, FMN1,
FNTB, FOLR1, FOLR3, FOXC1, FOXD4, FOXD4L1, FOXD4L4, FOXN3, FOXO3, FOXP1, FREM3, FRG2, FRG2C, FRZB, FSCB, FSCN2, FSTL3, FYRD1, FZD2, FZR1, GAB2, GABARAPL1, GABRB2, GALNS, GALNT12,
GALNT5, GANAB, GAS6, GATA6, GBP2, GBP3, GBP4, GCAT, GCH1, GCNT2, GDF11, GDPD3, GFI1, GFI1B, GGA2, GHITM, GIGYF1, GJA3, GJD4, GK, GLB1L3, GLG1, GLIPR2, GLO1, GLYAT,
GML, GMPS, GNA12, GNA15, GNAQ, GNG2, GNPDA1, GNS, GOLGA7B, GOLGA8G, GPAM, GPATCH3, GPR15, GPR155, GPR161, GPR171, GPR25, GPR85, GPR87, GPR88, GPRC5B, GPX5, GRAMD1A, GRHL3, GRK5,
GRK7, GRM6, GRPEL2, GSN, GSPT1, GSR, GSTM3, GSTO1, GTF2E2, GTF2IRD1, GTF2IRD2B, GTF3C2, GTPBP8, GUCA2B, H6PD, HAL, HAPLN2, HAUS6, HBD, HBEGF, HBP1, HCK, HDDC2, HEATR5B, HELT,
HEPN1, HERC4, HERPUD2, HFM1, HGSNAT, HHLA1, HIGD1A, HINT1, HIPK2, HIVEP3, HMG20B, HMGB1, HMGB2, HMOX2, HNRNPA1L2, HNRNPL, HOXB2, HP1BP3, HPGDS, HPS6, HRH1, HRH4, HS3ST4, HSD17B4, HSDL2,
HSF1, HSPA13, HSPA6, HTR2B, HTR3D, HTR7, IARS2, ICOS, ID2, IDH2, IDS, IER5, IFIH1, IFIT3, IFNA10, IFNA21, IFNA5, IFNAR2, IFNGR2, IGF1R, IGHMBP2, IGSF3, IGSF5, IKBKB, IL10,
IL13, IL16, IL17REL, IL18R1, IL18RAP, IL19, IL1RAP, IL1RN, IL21R, IL23R, IL3, IL31RA, IL33, IL3RA, IL4, IL5, IL5RA, IL6R, IL6ST, IL7R, IL9R, ILK, ING2, INHBC, INSIG1,
INSL5, INSL6, INSRR, INTS2, INTS6, IPO13, IQCB1, IRAK2, IRAK3, IRAK4, IRF5, ISYNA1, ITCH, ITGA2, ITGA6, ITGAE, ITGAM, ITGAX, ITLN2, ITPR2, ITSN1, IVNS1ABP, JAG1, JMJD1C, JUN,
KCNA6, KCNC3, KCNH6, KCNJ13, KCTD16, KDM2A, KIAA0408, KIF23, KLC2, KLHDC4, KLHDC7B, KLHL28, KLHL6, KLRD1, KNG1, KPNA3, KPNA6, KRT1, KRT10, KRT222, KRT23, KRT83, KRTAP21-3, KRTAP9-9, KTN1,
LAIR1, LAMB4, LAMC2, LAMP1, LANCL2, LAPTM4B, LARP1, LATS1, LAX1, LBH, LDHC, LDLRAP1, LEP, LETM1, LETM2, LGALS8, LGR5, LHFPL5, LIG3, LILRA6, LILRB1, LIME1, LIN28B, LIN52, LINGO3,
LINS1, LLPH, LMBR1L, LMLN, LMO7, LNX2, LPAR5, LPIN1, LPL, LRIG1, LRIG2, LRPPRC, LRRC37A3, LRRC37B, LRRC39, LRRC61, LRRC8B, LRRFIP1, LRRFIP2, LSM2, LSM7, LTA, LTA4H, LY9, LY96,
LYSMD2, LYST, MAGEB10, MAGEB6, MAGEH1, MAL, MAMDC2, MANBAL, MAP1A, MAP2K6, MAP3K14, MAP3K5, MAP3K8, MAP4K5, MAP7D1, MAPDA, MAPK13, MAPKBP1, MAPRE1, MAT1A, MAX, MBD3, MBD3L5, MBNL2, MBOAT1,
MBOAT7, MCM5, MCOLN3, MED13, MED13L, MED17, MED4, MFHAS1, MGA, MGAT5, MGLL, MIA2, MIB1, MIB2, MICAL1, MICAL2, MICB, MIER1, MIOX, MIS12, MKX, MLEC, MLLT3, MLN, MMADHC,
MME, MMP25, MMP8, MNS1, MOS, MPHOSPH6, MPZL2, MREG, MRPL1, MRPL23, MRPL42, MRPS30, MRPS31, MRPS35, MS4A2, MSH3, MSH6, MSL1, MTDH, MTF1, MTHFD1L, MTHFSD, MTM1, MTMR6, MTRF1L,
MTX2, MUC1, MUC20, MUCL1, MUSK, MYB, MYEF2, MYH10, MYH9, MYLIP, MYOM1, N4BP1, N4BP2L1, NAA16, NAA40, NAAA, NAALADL2, NAB1, NACA, NAV1, NBN, NBPF10, NCAPH, NCAPH2, NCF2,
NCOA1, NCOA7, NDEL1, NDUFB5, NDUFB6, NDUFV3, NEIL2, NEK1, NEK10, NEURL3, NF2, NFAT5, NFATC2IP, NFKB1, NFKBIZ, NFXL1, NFYA, NGB, NIF3L1, NIN, NIPAL1, NKD1, NLRP8, NLRP9, NME7,
NMT1, NMT2, NMUR1, NOTCH1, NOX1, NPC1L1, NPC2, NPDC1, NPEPL1, NPFFR1, NPHP3, NR0B2, NR3C1, NSUN6, NT5C1A, NUCB2, NUDT11, NUDT16, NUDT17, NUP210L, NUP50, NUP93, NVL, NWD1, OAS1,
OAS2, OGDHL, OGT, OIT3, OLFML2B, OPN1SW, OR10A3, OR10J5, OR11L1, OR13A1, OR1I1, OR1M1, OR1N1, OR2A7, OR2AE1, OR2J3, OR2T1, OR4A47, OR4B1, OR4K13, OR4N2, OR51B2, OR51M1, OR52L1, OR5AP2,
OR5AR1, OR5D16, OR5K4, OR6C3, OR6C6, OR6X1, OR7D4, ORAI3, ORMDL2, OSCP1, OSM, OVOL1, OXCT1, PABPC1, PABPC1L2B, PABPC4, PADI4, PAFAH2, PAK4, PALM, PAPOLG, PAQR5, PARP11, PARP12, PBXIP1,
PCGF1, PDCD4, PDCL3, PDE1A, PDE4B, PDE5A, PDE8A, PDHX, PDXDC1, PDZRN4, PELI2, PES1, PFDN2, PFKM, PGAP1, PGM2, PGS1, PHF12, PHLDA2, PHTF2, PI3, PIGH, PIGY, PIK3C2A, PIK3CA,
PIK3R1, PIKFYVE, PIP5K1B, PIWIL4, PKIG, PLA2G2A, PLA2G3, PLA2G4E, PLAC8, PLAU, PLCB2, PLCG1, PLCXD2, PLEKHB1, PLEKHB2, PLEKHF1, PLP2, PLSCR2, PLXNA1, PMF1, PMFBP1, PMPCB, PMVK, PNKD, PNMA1,
PNOC, PNPLA3, PNRC2, PODN, POLA2, POLD2, POLD4, POLE2, POLR1B, POLR2J2, PPA1, PPCS, PPDPF, PPFIA3, PPIAL4A, PPIAL4D, PPID, PPP1R15A, PPP1R15B, PPP1R16B, PPP1R2, PPP1R3B, PPP1R3F, PPP1R9B, PPP3CB,
PPP3CC, PPP4R1, PPT1, PPT2, PRAMEF4, PRAMEF6, PRDM1, PRDM8, PRDX3, PRIM1, PRKAA1, PRKAR2B, PRLHR, PRMT2, PROZ, PRPF38B, PRPF40B, PRR5, PSAP, PSD4, PSMA1, PSMA4, PSMA5, PSMC3IP, PSMC4,
PSMC6, PSMG1, PSTK, PTAFR, PTBP1, PTGR2, PTP4A2, PTPN22, PTPN7, PTPRB, PTPRC, PTTG1IP, PUF60, PVR, PYDC2, QKI, QPCT, QPRT, QRICH1, RAB20, RAB37, RAB43, RAB6C, RAB8B, RAC2,
RAD18, RAD21L1, RAD23B, RAD51, RAET1E, RALBP1, RANBP17, RANBP3, RANGRF, RAP1A, RAPGEF3, RASAL3, RASGEF1B, RASGRF2, RASGRP1, RASSF3, RB1, RBL1, RBM17, RBM27, RBM38, RBX1, RCN2, RCSD1, RDH11,
REEP3, REPS1, RERE, REV3L, RFC4, RFX3, RGPD6, RGPD8, RGS1, RGS10, RGS16, RGS2, RHBDD1, RHEB, RHEBL1, RHOG, RNASE2, RNASE4, RNASEH2B, RNASET2, RNF10, RNF103, RNF115, RNF157, RNF185,
RNF186, RNF19B, RNF213, RNF43, RNF6, RNMT, RNPEPL1, RPAP3, RPL10A, RPL19, RPL21, RPL26, RPL37A, RPL38, RPS17, RPTN, RRBP1, RRP12, RSAD2, RSL1D1, RTN4, RTN4RL2, RUFY3, RUNX3, S100A11,
S100P, S100Z, S1PR1, S1PR2, SAG, SALL4, SAMSN1, SAT1, SATB1, SAV1, SBF2, SCAF1, SCAMP2, SCAP, SCD, SCFD2, SCGB1C1, SCGB1D1, SCN3B, SCPEP1, SDCBP, SDCBP2, SEC22B, SEC24A, SEC61A2,
SELPLG, SEMA3C, SEMA4D, SEMA4F, SEMA5A, SENP7, SESN2, SESN3, SF3B1, SFXN3, SGMS1, SGSM1, SGSM3, SH2B3, SH3GL3, SHANK2, SHC3, SHCBP1, SHISA2, SHPRH, SHQ1, SIGLEC1, SIGLEC11, SIK3, SIL1,
SIN3A, SIRAL2, SIRPG, SKAP1, SLAMF1, SLAMF9, SLBP, SLC11A2, SLC12A6, SLC16A1, SLC16A11, SLC16A12, SLC16A14, SLC17A1, SLC17A2, SLC1A3, SLC1A5, SLC22A25, SLC23A1, SLC23A2, SLC25A23, SLC25A28, SLC25A3, SLC25A44, SLC25A45,
SLC25A46, SLC2A3, SLC2A6, SLC2A9, SLC30A2, SLC30A6, SLC34A1, SLC34A2, SLC35A1, SLC35A5, SLC35D1, SLC35E1, SLC35E4, SLC36A1, SLC38A2, SLC38A8, SLC39A10, SLC47A1, SLC61A1, SLC6A16, SLC6A18, SLC7A5, SLC9A7, SLC9A9, SLCO1B1,
SLCO2B1, SLCO3A1, SLFN12L, SLFN13, SLFN5, SLN, SMAD1, SMARCA2, SMARCA5, SMARCAL1, SMG7, SMUG1, SMURF2, SMYD3, SMYD4, SNAI2, SNPH, SNRNP35, SNRPB2, SNRPD1, SNRPG, SNUPN, SNW1, SNX10, SNX13,
SNX16, SNX20, SNX3, SNX30, SOAT1, SOCS3, SORD, SORL1, SOS2, SOX7, SP9, SPCS3, SPDYE4, SPG11, SPIN4, SPMAP2, SPNS3, SPOP, SPOPL, SPRED2, SPTBN1, SQLE, SRGN, SRPK1, SSNA1,
SSR3, SSTR3, SSX2IP, ST3GAL1, ST6GAL1, ST6GALNAC5, ST8SIA4, STAB1, STAG3, STAM, STAMBP, STARD6, STAT1, STAT4, STAT6, STIP1, STK10, STK17A, STK17B, STK39, STK4, STK40, STX11, SUB1, SURF6,
SUSD1, SUZ12, SYDE1, SYF2, SYNGAP1, SYNRG, SYT2, SYT8, TACO1, TAF13, TAF5, TAF8, TANK, TAS2R10, TAS2R3, TAS2R39, TAS2R42, TAS2R60, TATDN2, TBC1D10A, TBC1D22A, TBC1D3F, TBC1D3H, TBL1XR1, TBL2,
TCF23, TCP11L1, TECR, TEKTL1, TERT, TEX10, TFEB, TFF1, TFIP11, TGFB2, TGFBR2, THEM4, THSD7B, THY1, TIAM2, TIFA, TIMM10, TIPE1, TIPRL, TJP1, TJP2, TKT, TLE3, TLR10, TLR7,
TM4SF19, TM9SF3, TMCO4, TMEM107, TMEM114, TMEM123, TMEM14B, TMEM161A, TMEM182, TMEM207, TMEM216, TMEM220, TMEM229B, TMEM39A, TMEM60, TMEM65, TMEM68, TMSB10, TMTC1, TNF, TNFAIP3, TNFRSF10A, TNFRSF10D, TNFRSF11A, TNFRSF14,
TNFRSF17, TNFRSF19, TNFRSF25, TNFSF10, TNKS2, TNPO1, TNPO2, TOB1, TOE1, TOMM7, TOP1, TOX4, TP53INP2, TP53RK, TPM4, TRABD, TRAF3IP3, TRAF5, TRAFD1, TRAK2, TRAPPC10, TRAT1, TRDMT1, TREH, TREM2,
TREML1, TRIB1, TRIM38, TRIM47, TRIM48, TRIM5, TRIO, TRMU, TRPV2, TSC22D1, TSEN15, TSEN54, TSKU, TSNAXIP1, TSPAN16, TSPAN5, TSPYL1, TSTD1, TTC13, TTC17, TTC19, TTC32, TTC33, TTC4, TTC9,
TTLL10, TUBB1, TUBGCP6, TUT1, TWF2, TXNIP, TXNRD1, TYW3, UBA7, UBAC2, UBE2L3, UBL5, UBR4, UBR5, UBR7, UBXN10, UCP3, UFSP2, ULBP2, UMPS, UNC119B, UNC45B, UNK, UPP1, UQCRC2,
USF1, USP10, USP17L2, USP25, USP3, USP49, USP6, UTP14A, VANGL1, VEZF1, VNN1, VPS11, VPS37C, VSIG10L, VSX2, VWA5B1, WBP2, WBP2NL, WDR20, WDR4, WDR53, WDR59, WDR74, WDR77, WDSUB1,
WEE1, WHAMM, WIPF1, WIPI1, WWOX, WWTR1, XCL1, XCL2, XPNPEP2, XYLT1, YDJC, YLPM1, YPEL5, ZBED5, ZBP1, ZBTB10, ZBTB25, ZBTB34, ZBTB37, ZBTB44, ZC3H14, ZC3H15, ZC3H7A, ZCCHC10, ZCCHC14,
ZCCHC17, ZDHHC1, ZDHHC22, ZDHHC4, ZEB2, ZFAND6, ZFP1, ZFP36, ZFP62, ZFPM1, ZFX, ZFYVE26, ZFYVE9, ZHX2, ZKSCAN4, ZNF100, ZNF132, ZNF141, ZNF148, ZNF184, ZNF215, ZNF217, ZNF250, ZNF254, ZNF26,
ZNF292, ZNF326, ZNF329, ZNF347, ZNF354B, ZNF408, ZNF414, ZNF415, ZNF44, ZNF517, ZNF532, ZNF552, ZNF558, ZNF563, ZNF574, ZNF579, ZNF597, ZNF668, ZNF669, ZNF670, ZNF699, ZNF713, ZNF717, ZNF736, ZNF737,
ZNF76, ZNF764, ZNF770, ZNF792, ZNF823, ZNF93, ZP1, ZSCAN2
